microRNA set: UGGGAUG
Species: Homo sapiens
Database: miEAA, miRBase Seed family mature

microRNAs (1):
- hsa-miR-6728-5p
